Organism: Homo sapiens
Source: Enrichr library Jensen COMPARTMENTS
Set type: proteins located in a subcellular compartment
Resource: http://compartments.jensenlab.org/

Genes (126):
AFTPH, AP1B1, AP1G1, AP1G2, AP1M1, AP1M2, AP1S1, AP1S2, AP1S3, AP2A1, AP2A2, AP2B1, AP2M1, AP2S1, AP3B1, AP3B2, APOB, ARCN1, AREG, B2M, CD207, CD59, CD74, CD9, CEMIP,
CLTA, CLTB, CLTC, CLTCL1, CLVS1, CLVS2, CNIH1, CNIH2, CNIH3, COPA, COPB1, COPB2, COPE, COPG1, COPG2, COPZ1, COPZ2, DAB2, DBNL, DENND1A, DIPK2A, DNAJC5, EPN2, EPS15, FCGR1A,
FCGR1BP, FOLR1, FZD2, FZD4, FZD5, GAD1, GAD2, GOSR2, GRIA1, HBEGF, HIP1, HIP1R, HLA-A, HLA-B, HLA-C, HLA-DPA1, HLA-DPB1, HLA-DQA2, HLA-DRA, HLA-DRB1, HLA-DRB5, HLA-E, HLA-F, HLA-G, HSPA8,
KDELR1, LDLR, MCFD2, MYO6, NCALD, NECAP1, NECAP2, NRGN, RAB3A, RASSF9, ROR2, SAR1B, SCAP, SCYL1, SEC13, SEC23A, SEC23B, SEC23IP, SEC24A, SEC24B, SEC24C, SEC24D, SEC31A, SEC31B, SGIP1,
SH3GL2, SLC17A7, SLC18A1, SLC18A2, SLC18A3, SLC32A1, SREBF1, SREBF2, STX17, STX5, SYNRG, SYT1, TGFA, TMED10, TMED2, TMED3, TMED7, TYRP1, USO1, VAMP2, VAMP3, VMA12, VMA21, VTI1A, VTI1B,
WNT5A

Gene list: Coated vesicle membrane
